Gene list: RSL24D1
Species: Homo sapiens
Database: Enrichr library huMAP
Set type: proteins that physically interact with the named protein or belong to its complex
Resource: http://proteincomplexes.org/

Genes (32):
CCDC137 DDX21 DDX24 DDX27 DDX31 DKC1 EBNA1BP2 FTSJ3 GLYR1 GNL2 GTPBP4 LIN28B LLPH MPHOSPH10 MRTO4 NIFK NIP7 NOC3L NOP16 NVL PPAN RBM34 REXO4 RPF2 RPL15
RPS24 RRS1 RSL1D1 SURF6 TENT4B UPF1 ZNF512
